cysteine-type endopeptidase regulator activity involved in apoptotic process (GO:0043028)
Mus musculus, miEAA, GO Annotations indirect mature

microRNAs (4):
- mmu-miR-133b-3p
- mmu-miR-465a-3p
- mmu-miR-465b-3p
- mmu-miR-465c-3p
